Factor: DLX4 (distal-less homeobox 4)
Species: Homo sapiens
Database: GTRD 20.06
Method: at least one ChIP-seq meta-cluster of the factor in the promoter, -1000 to +100 bp from the transcription start site

Bound genes (917):
AAAS, AAR2, AARS2, AASS, ABCB8, ABCE1, AC004895.1, AC005523.1, AC007029.1, AC007881.3, AC008572.1, AC008686.1, AC011481.1, AC011815.1, AC012313.9, AC015795.1, AC020891.1, AC020910.5, AC022509.4, AC034102.3, AC068831.6, AC090607.5, AC092675.1, AC114956.3, AC125494.1,
AC133550.3, AC245052.1, ACAD11, ACAD9, ACO2, ACOT8, ACP2, ACTR6, ADAP2, ADGRF3, AFG2A, AGR2, AHCYL2, AHR, AIMP1, AIRIM, AKAP13, AL034349.1, AL118558.3, AL121944.1, AL359258.2, ALDH1A2, ALDH6A1, ALG1, ALG2,
ALKBH2, ALKBH3, ANAPC10, ANKIB1, ANKRD17, ANKRD55-AS1, AP001267.1, AP3S2, APTX, ARFIP1, ARFIP2, ARHGAP1, ARHGAP11B-DT, ARHGAP32, ARID3B, ARIH1, ARL1, ARL14, ARL4A, ARMC1, ARMC8, ARSK, ASB7, ATAD2B, ATG14,
ATG3, ATG4C, ATP5MF, ATP5MF-PTCD1, ATP5MG, ATP5PB, BABAM1, BANF1, BBIP1, BCAR3, BCAS2, BCKDHA, BET1, BLOC1S1, BLZF1, BMS1P4, BMS1P4-AGAP5, BNIP1, BNIP2, BORCS8, BPGM, BRF2, BUB1B, BYSL, C12orf76,
C19orf53, C1orf21, C2CD2L, C5orf24, C8orf44, C9orf43, CAB39L, CACTIN, CAMK2D, CASP8, CASP9, CCAR2, CCDC163, CCDC191, CCDC47, CCDC77, CCDC97, CCT6B, CCT8, CD70, CDC14B, CDH17, CDK11A, CDK12, CDK13,
CDK17, CDK5RAP1, CDKAL1, CDKL3, CELSR2, CENPK, CENPL, CENPP, CEP120, CEP162, CEP44, CETN3, CETN3-AS1, CFAP410, CHCHD2, CHP1, CIDECP1, CIRSR, CLASP1, CLCN3, CLDN12, CLDN7, CLP1, CLPTM1, CLTC,
CNOT1, CNST, COG5, COMMD3, COMMD4, COPS4, COPS5, COPS7A, COQ4, CORO7, COX16, COX7A2, COXFA4, CREB3L2-AS1, CSNK1G1, CSPP1, CWC25, CWF19L1, CWF19L2, CYP4F12, DARS2, DCAF17, DDIAS, DDX19A, DDX19A-DT,
DDX19B, DDX21, DDX23, DDX41, DDX42, DDX5, DENND4A, DEPDC1-AS1, DHDDS, DHX16, DHX29, DLD, DMAC2, DMTF1, DMXL2, DNAAF10, DNAAF19, DNAJA3, DNAJB11, DNAJB4, DNAJC16, DNAJC19, DNAJC2, DNMBP, DNTTIP2,
DPAGT1, DPH3, DPH6-DT, DPM1, DSG1-AS1, DTWD1, DZANK1, ECD, EDEM2, EED, EFCAB14, EFCAB7, EFTUD2, EHHADH, EIF1AD, EIF3F, EIF3H, EIF3K, ELF1, ELL3, ELOC, ELP3, EMC3, EMC4, EMG1,
EMG1-1, ENDOV, ENSG00000064489, ENSG00000105793, ENSG00000139323, ENSG00000174840, ENSG00000179038, ENSG00000179362, ENSG00000180385, ENSG00000182912, ENSG00000184220, ENSG00000187534, ENSG00000213594, ENSG00000223734, ENSG00000224727, ENSG00000226580, ENSG00000227775, ENSG00000228293, ENSG00000228737, ENSG00000233170, ENSG00000245750, ENSG00000246250, ENSG00000247199, ENSG00000248693, ENSG00000250299,
ENSG00000253552, ENSG00000254732, ENSG00000255292, ENSG00000255508, ENSG00000256861, ENSG00000257155, ENSG00000257800, ENSG00000258311, ENSG00000258704, ENSG00000259354, ENSG00000259498, ENSG00000260233, ENSG00000260537, ENSG00000268400, ENSG00000269307, ENSG00000269590, ENSG00000270024, ENSG00000270136, ENSG00000271040, ENSG00000271991, ENSG00000272888, ENSG00000272994, ENSG00000278773, ENSG00000279901, ENSG00000280186,
ENSG00000280440, EPS8, ERAL1, ERAP2, ERCC5, ERCC8, ERH, ESYT1, ETF1, ETV6, EXD1, EXO1, EXOSC5, EXOSC9, FAM135A, FAM149B1, FAM187A, FAM216A, FAM222B, FAM227B, FAM228B, FANCD2, FANCM, FARSB, FASTKD2,
FASTKD4, FAU, FBXL9P, FBXO38, FBXO45, FBXO8, FCRL4, FEM1A, FERMT2, FERRY3, FEZ2, FGF7, FKBP15, FKBP3, FNDC3A, FNTB, FTSJ3, FTX, FUBP1, FUZ, GAR1, GAR1-DT, GARS1, GAS5, GBA1,
GBF1, GCDH, GCNT3, GEMIN2, GET3, GFM2, GGA1, GIN1, GIPC2, GIRGL, GLOD4, GLUD1P3, GLYCTK, GMPR2, GNL1, GOLGA3, GOLGB1, GORAB, GORAB-AS1, GPALPP1, GPAM, GPATCH3, GPBP1, GPI, GPN3,
GPNMB, GRN, GRWD1, GTF2E1, GTF2F2, GTF2H1, GTF2H4, GTF2IRD1P1, GTF3C3, GTF3C5, GTPBP3, GTPBP8, GTSE1, GTSE1-DT, GUF1, H1-2, H2AC12, H2AC15, H2AC17, H2BC11, H2BC13, H2BC15, H2BC17, H2BC5, H2BC9,
H3C12, H3C6, H3C7, H4C16, H4C2, H4C5, HACL1, HAUS2, HAUS6, HAVCR2, HAX1, HBP1, HDAC6, HEG1, HELQ, HIBADH, HIBCH, HINT1, HINT3, HMG20A, HNMT, HNRNPH1, HOXA-AS3, HPS5, HS2ST1,
HTD2, HYCC2, ICE2, IDH3B, IFRD1, IFT56, IFTAP, IL23A, ILF2, ING3, ING4, IPO11, ITGA7, ITGB3BP, IWS1, KBTBD4, KCNK1, KCTD10, KCTD16, KCTD5, KDM5A, KNL1, KNTC1, KRIT1, KRR1,
KTI12, LAMA3, LAPTM4A, LCMT1, LCMT1-AS1, LCMT2, LEO1, LGALSL, LIAS, LIN52, LIN7C, LINC00543, LINC01623, LINC01954, LINC02253, LINC02889, LINS1, LIX1L-AS1, LNP1, LOC100288637, LOC101927609, LOC105370532, LOC105372480, LOC124900192, LRRC28,
LRRC40, LRRC57, LSM8, MACC1, MAGOHB, MAN2C1, MANCR, MAP3K11, MAP3K13, MAP3K7, MAP4K1, MAPDA, MAPK6, MAU2, MCCC1, MCCC2, MCEE, MDH1, MDH1B, MED19, MED20, MED24, MED7, MEF2C, MEIS2,
METTL3, METTL8, MFAP1, MICOS10, MICOS10-DT, MIR22HG, MIR3661, MIR4727, MITD1, MIX23, MMACHC, MOCS3, MPDU1-AS1, MPHOSPH10, MRM3, MRPL11, MRPL13, MRPL30, MRPL35, MRPL46, MRPL48, MRPL49, MRPL51, MRPS11, MRPS18C,
MRPS22, MRPS31P5, MRPS35, MRS2, MSL2, MTBP, MTFR2, MTMR4, MTMR9, MTOR, MTRF1, MUL1, MYL12B, NAGK, NAGPA, NAIF1, NCAPD2, NCOA7, NDUFAF2, NDUFB3, NDUFB6, NDUFS3, NEDD8, NEDD8-MDP1, NEK2,
NEK2-DT, NFX1, NFYC, NGDN, NHP2, NIF3L1, NIFK-AS1, NKAPD1, NME7, NOL11, NOL6, NOL8, NOP10, NOSTRIN, NR1H3, NSA2, NSRP1, NSUN6, NUBP2, NUBPL, NUCKS1, NUDCD3, NUDT6, NUFIP1, NUP155,
NUP205, NUP42, NUTM1, NXT2, OAS1, OGDH, OS9, OXA1L, OXA1L-DT, OXNAD1, PACSIN2, PADI4, PAIP2B, PAN2, PANK3, PARK7, PCDH12, PCM1, PCNP, PCNX3, PDCD10, PDE4D, PEAK1, PET100, PEX13,
PFAS, PFDN1, PFDN6, PFKM, PGCKA1, PHB1, PHB2, PHF5A, PIGT, PIH1D2, PIK3C3, PIP5K1B, PIWIL2, PMS2P3, PNISR, PNO1, PNPT1, POC1B-GALNT4, POC5, POLB, POLDIP2, POLE3, POLQ, POLR1H, POLR1HASP,
POLR3A, POLR3B, POLR3F, PPHLN1, PPIG, PPIL3, PPIP5K2, PPOX, PPP1R11, PPP1R37, PPP2CA, PPRC1, PPWD1, PRCP, PRR3, PSMB1, PSMB2, PSMB3, PSMB7, PSMC2, PSMC5, PSME2P3, PSME3, PTCD1, PTRH2,
PUM3, PURB, PUS10, QPCTL, QTRT2, RAB2B, RAB3GAP1, RABL3, RACK1, RAD51AP1, RAD51C, RALGAPB, RBBP5, RBFOX2, RBM15, RBM15-AS1, RBM19, RBM22, RBM25, RBM28, RBM8A, RECQL5, REEP4, REV3L, RFXANK,
RHOC, RIMOC1, RN7SKP192, RN7SL346P, RNF111, RNF145, RNF167, RNF213-AS1, RNU5A-1, RNU5D-1, RNU5E-1, RNU7-27P, RPIA, RPL14, RPL23, RPL41, RPL6, RPL7L1, RPL9, RPLP1, RPP14, RPRD1B, RPS13, RPS17P6, RPS26,
RPS27L, RPS6KB1, RPS9, RPTOR, RRP15, RSRC1, RSRC2, RTEL1, RTEL1-TNFRSF6B, RUFY3, SAMTOR, SAP30BP, SART1, SCAMP3, SCRN3, SCYL3, SDCCAG8, SDF2, SDHD, SDR39U1, SEC22B, SEC23B, SEC24A, SEC61B, SELENOF,
SELENOH, SELENOI, SELENOP, SEM1, SEMA3C, SEMA5A, SENP1, SERPINI1, SF3B5, SF3B6, SH2B1, SH2D3A, SH3RF2, SHISA5, SHOC2, SKIC3, SKIC8, SLC25A11, SLC25A25, SLC25A36, SLC27A5, SLC31A1, SLC35A5, SLC35B1, SLC39A9,
SLC4A1AP, SLC50A1, SMARCAD1, SMARCAD1-DT, SMCR8, SMG8, SMIM31, SMU1, SNAP23, SNCAIP-AS3, SNHG21, SNORA21, SNORD13, SNORD16, SNORD18A, SNORD95, SNRNP27, SNRPB, SNRPD2, SOX2-OT, SPINK5, SPSB3, SRI, SRP54, SRSF1,
SRSF11, STAM, STAM-DT, STMN3, STOML2, STX19, SUCO, SUGP1, SUGT1, SUN1, SUPT6H, SUPT7L, SUPV3L1, SYF2, TACO1, TAF2, TAF6L, TARS2, TAX1BP1-AS1, TBC1D15, TBCCD1, TBCK, TBL1XR1, TBP, TDG,
TEFM, TEX14, TFB2M, TFIP11, TFIP11-DT, THADA, TICRR, TIGD4, TIMM10B, TIMM22, TIMM8B, TLE4, TM4SF4, TMEM183A, TMEM208, TMEM242, TMEM248, TMEM267, TMEM39A, TMEM41B, TMEM70, TMEM94, TMF1, TMIGD1, TMX2,
TMX2-CTNND1, TOB1, TOMM40, TOMM7, TOP3A, TOX4, TP53, TPP1, TPRKB, TRAF3IP2-AS1, TRIM4, TRIM5, TRMO, TRMT1, TRMT10C, TRUB2, TSFM, TSLIG2, TSLIG3B, TSPAN8, TTC1, TTC23, TTC32, TTI1, TTI2,
TUBD1, TUT1, TYW2, UBA5, UBC, UBE3B, UBE4A, UBN2, UBQLN1, UBQLN1-AS1, UFC1, UNC5B-AS1, UQCC1, UQCC4, UQCC6, USP3, USP53, USP54, UTP23, UTP3, VARS2, VASP, VCPIP1, VMA12, VMP1,
VPS33A, VPS33B, VPS33B-DT, VPS4B, VTA1, VTI1A, WDPCP, WDR36, WDR46, WDR53, WDR55, WDR5B, WDR5B-DT, WDR77, WDR82, WDR83, WDR83OS, WDR89, WRAP53, XAB2, XPNPEP1, XPO1, XPO6, XRCC5, YAE1,
YARS2, YIPF5, YJU2, YLPM1, Y_RNA, ZBTB35, ZBTB37, ZC3H10, ZC3HC1, ZCRB1, ZDHHC5, ZDHHC6, ZFYVE26, ZMAT2, ZNF106, ZNF12, ZNF165, ZNF169, ZNF17, ZNF181, ZNF19, ZNF213, ZNF213-AS1, ZNF217, ZNF271P,
ZNF384, ZNF408, ZNF425, ZNF580, ZNF581, ZNF687, ZNF770, ZNF79, ZNF830, ZNRD2, ZRANB2, ZRANB2-DT, ZSCAN21, ZSCAN30, ZSWIM3, ZW10, ZZZ3
